rectum (part 1 of 3)
Sus scrofa, TISSUES (Jensen lab), experiments channel; confidence from 1 to 5

The terminal part of the intestine from the sigmoid flexure to the anus.

Identifier: BTO:0001158
Parent terms: part of large intestine; part of colorectum
Aspect: BrendaTissueOBO

Genes annotated directly: confidence 0, Array (3537):
A0A286ZHX0_PIG, A0A286ZW56_PIG, A0A287AP59_PIG, A0A287AW63_PIG, A0A287AX26_PIG, A0A287B4H3_PIG, A0A287B6P1_PIG, A0A287B8J8_PIG, A0A287BQ31_PIG, A0A287BRI2_PIG, A0A480RQR3_PIG, A0A5G2QDW9_PIG, A0A5G2QGQ9_PIG, A0A5G2QIM0_PIG, A0A5G2QK97_PIG, A0A5G2QKY7_PIG, A0A5G2QQM5_PIG, A0A5G2QZ01_PIG, A0A5G2QZE0_PIG, A0A5G2R0J5_PIG, A0A5G2R693_PIG, A0A5G2R6Z1_PIG, A0A5G2R9S5_PIG, A0A5G2RFA1_PIG, A0A5G2RGZ8_PIG,
A0A5G2RHI4_PIG, A0A5G2RNA6_PIG, A1BG, AAAS, AACS, AASDHPPT, AATF, ABAT, ABCA1, ABCA12, ABCA3, ABCB5, ABCC10, ABCF1, ABCF2, ABCG1, ABCG5, ABCG8, ABHD10, ABHD11, ABHD14A, ABHD18, ABHD4, ABHD6, ABI2,
ABITRAM, ABL1, ABL2, ABRACL, ABTB1, ABTB3, ACAD10, ACAD11, ACADL, ACADM, ACBD6, ACE, ACE2, ACER2, ACKR1, ACKR2, ACKR4, ACOT13, ACOT6, ACOX2, ACOX3, ACSF2, ACTA1, ACTN2, ACTR6,
ACTRT2, ACVRL1, ACYP1, ADA, ADAM11, ADAM15, ADAM23, ADAM28, ADAM8, ADAMTS12, ADAMTS19, ADAMTS20, ADAMTS4, ADAMTSL1, ADAMTSL4, ADAP1, ADAP2, ADARB1, ADAT1, ADAT2, ADCK1, ADD2, ADGRB2, ADGRB3, ADGRF1,
ADGRF5, ADGRG5, ADHFE1, ADI1, ADNP2, ADORA1, ADORA2A, ADORA2B, ADORA3, ADPGK, ADPRH, ADPRM, ADPRS, ADRA1A, ADRA2B, ADRB1, ADSS2, AEN, AFG2B, AGAP2, AGAP3, AGMO, AGTPBP1, AGTRAP, AHRR,
AHSG, AIFM3, AK1, AKAP17B, AKIRIN2, AKR1B1, AKT1S1, AKT2, AKT3, ALDH16A1, ALDH1A1, ALDH1A2, ALDH1A3, ALDH1L1, ALDH1L2, ALDH4A1, ALDH5A1, ALDOC, ALG14, ALG2, ALKBH2, ALKBH4, ALKBH6, ALKBH8, ALOX15B,
ALOX5AP, ALX1, AMBP, AMDHD2, AMELX, AMER1, AMFR, AMIGO1, AMIGO3, AMMECR1, AMN, AMPD3, ANAPC11, ANAPC15, ANGEL2, ANGPTL7, ANK1, ANKH, ANKMY2, ANKRD11, ANKRD13B, ANKRD42, ANKRD46, ANKRD6, ANKRD60,
ANKS1A, ANKS3, ANKS6, ANKZF1, ANO9, ANTKMT, AP1AR, AP1G2, AP4B1, AP4S1, AP5M1, APBB1, APEX2, APH1B, APLF, APLP1, APOBEC3B, APOE, APOOL, APTX, AQP8, AQP9, AR, ARF3, ARHGAP11A,
ARHGAP15, ARHGAP18, ARHGAP20, ARHGAP24, ARHGAP25, ARHGAP27, ARHGAP28, ARHGAP30, ARHGAP36, ARHGAP39, ARHGAP4, ARHGAP45, ARHGAP6, ARHGDIB, ARHGEF1, ARHGEF10L, ARHGEF11, ARHGEF15, ARHGEF16, ARHGEF25, ARHGEF39, ARHGEF40, ARHGEF5, ARHGEF7, ARID1B,
ARID3B, ARID5A, ARK2C, ARL10, ARL2BP, ARL4A, ARL6, ARMC7, ARNT2, ARPIN, ARRDC3, ARSB, ARSJ, ART4, AS3MT, ASAH2, ASAP1, ASAP3, ASB15, ASB8, ASCL4, ASF1A, ASF1B, ASL, ASNS,
ASNSD1, ASPA, ASPHD2, ASPM, ASTE1, ASXL1, ASXL3, ATF5, ATG12, ATG14, ATG16L1, ATG9A, ATG9B, ATL1, ATOH1, ATOH8, ATOSB, ATP10A, ATP10D, ATP1B2, ATP4B, ATP5ME, ATP5MK, ATP6V1B1, ATP6V1F,
ATP6V1H, ATP8B2, ATR, ATXN2L, ATXN7L1, ATXN7L2, ATXN7L3, AURKB, AVPI1, AWAT2, AXIN2, AZIN2, B3GNT6, B4GALT2, B4GALT3, BACC1, BACE1, BACH2, BAG4, BAIAP2, BAK1, BAMBI, BANP, BARD1, BAX,
BBLN, BBS12, BBS4, BCAP29, BCAR3, BCAS4, BCCIP, BCDIN3D, BCKDHB, BCL10, BCL11A, BCL2L14, BCL2L15, BCL3, BCL6, BCL6B, BCL7B, BCO2, BCOR, BCORL1, BDKRB2, BEST4, BET1, BEX1, BHLHA15,
BHLHA9, BICD1, BICD2, BICDL1, BICRA, BID, BIN3, BIVM, BLM, BLMH, BLOC1S1, BLOC1S5, BLOC1S6, BLTP2, BLTP3B, BMI1, BMP1, BMP6, BMPER, BNIP1, BOD1, BOK, BOLA1, BOLA3, BPHL,
BPIFA1, BRINP2, BRMS1L, BRPF3, BSP1, BSPRY, BST1, BTBD17, BTBD19, BUB1B, BUD23, BZW2, C11orf80, C12orf10, C12orf49, C12orf65, C14H22orf15, C14orf119, C15H2orf69, C15orf39, C16orf58, C19orf12, C19orf54, C1D, C1H15orf61,
C1orf115, C1orf131, C1orf53, C1QL3, C1QTNF7, C1RL, C20orf27, C2CD2, C2CD2L, C2CD3, C2orf72, C2orf73, C2orf88, C3H2orf42, C3orf18, C4BPA, C4H1orf52, C4H8orf33, C4orf19, C4orf46, C5H22orf23, C5orf34, C6H19orf33, C6orf62, C7orf50,
C8G, C9orf131, C9orf152, CA10, CA11, CA5B, CA9, CABCOCO1, CACNA1D, CACNA1E, CACNA1I, CACNB3, CADM2, CADM3, CADM4, CALCR, CALHM2, CALY, CAMK1, CAMK2N1, CAMKK1, CAMSAP1, CAMSAP2, CAMTA2, CAPG,
CAPN3, CAPN9, CAPRIN1, CAPRIN2, CARD10, CARD19, CARHSP1, CARM1, CARS2, CASP6, CASP8, CASP9, CASQ2, CASR, CASS4, CAV2, CBFA2T3, CBLN4, CBX4, CBX8, CC2D1B, CCAR2, CCBE1, CCDC102A, CCDC107,
CCDC12, CCDC120, CCDC126, CCDC137, CCDC24, CCDC28A, CCDC59, CCDC60, CCDC61, CCDC69, CCDC71, CCDC74B, CCDC88A, CCDC9, CCL11, CCL17, CCL24, CCL4, CCM2, CCN4, CCN5, CCN6, CCNE1, CCNE2, CCNJ,
CCNQ, CCNYL1, CCR10, CCR5, CCT8L2, CD180, CD200, CD200R1, CD22, CD226, CD247, CD248, CD274, CD2BP2, CD34, CD40, CD72, CD79B, CD80, CD8A, CD93, CDA, CDADC1, CDC123, CDC20,
CDC25A, CDC34, CDC37L1, CDC40, CDC42BPB, CDC6, CDH12, CDH16, CDH18, CDH19, CDH2, CDH22, CDH23, CDH6, CDIP1, CDK11, CDK2, CDK3, CDKN2AIP, CDKN3, CDON, CDPF1, CDX2, CEACAM16, CECR2,
CELA2, CELF1, CELSR3, CENPA, CENPP, CENPQ, CENPV, CEP104, CEP128, CEP131, CEP135, CEP170B, CEP290, CEP41, CEP43, CEP55, CEP57, CEP63, CEP76, CEP85L, CEP89, CEP97, CERT1, CFAP157, CFAP58,
CFAP65, CFAP70, CFL2, CGN, CGNL1, CGREF1, CHAC2, CHCHD10, CHCHD4, CHCHD5, CHD7, CHDH, CHFR, CHGB, CHL1, CHMP1A, CHMP6, CHODL, CHPF, CHRD, CHRDL2, CHRNA3, CHRNA9, CHST12, CIAPIN1,
CIART, CIB2, CIDEA, CIDEC, CIITA, CINP, CISD3, CISH, CITED4, CIZ1, CLASRP, CLC, CLCC1, CLCF1, CLCN1, CLCN6, CLDN10, CLDN14, CLDN17, CLDN18, CLDN23, CLEC11A, CLEC14A, CLEC19A, CLEC1A,
CLEC3B, CLIC2, CLIP2, CLIP3, CLIP4, CLK3, CLN5, CLN8, CLPTM1L, CLSPN, CMKLR2, CMPK2, CMTM5, CMTR2, CNIH3, CNKSR3, CNOT10, CNOT6, CNP, CNPY2, CNPY3, CNTFR, CNTN1, CNTN3, CNTNAP1,
CNTNAP5, COL13A1, COL15A1, COL17A1, COL4A1, COL4A2, COL4A4, COL4A5, COL6A5, COL8A2, COL9A2, COLEC10, COLGALT2, COMMD1, COMMD2, COMMD3, COMTD1, COPS7A, COPS8, COPS9, COQ8A, CORIN, CORO1A, CORO2B, CORO6,
COX18, CP, CPEB1, CPN1, CPOX, CPSF2, CPSF4, CPT2, CPXM1, CRACDL, CREB3L4, CRELD2, CRISPLD1, CRLS1, CRNN, CROT, CRTAC1, CRTAP, CRTC2, CRTC3, CRY1, CRYAB, CRYBB2, CRYBB3, CRYM,
CSF2, CSF3, CSK, CSKMT, CSMD1, CSNK1G2, CSRNP1, CSTA, CSTF2, CTBP2, CTCFL, CTDP1, CTF1, CTH, CTNNA2, CTNNBIP1, CTNNBL1, CTNND1, CTNND2, CTRB2, CTRL, CTTNBP2, CUEDC1, CUL4B, CUL5,
CUL7, CUTA, CUTC, CUX1, CXCR4, CXCR6, CXorf21, CXorf38, CXXC1, CYB561D1, CYB5D2, CYB5R1, CYB5R3, CYBC1, CYP21A1, CYP27A1, CYP2B6B, CYP2U1, CYP2W1, CYP39A1, CYP4A24, CYP4B1, CYSLTR1, CYSRT1, DAB2IP,
DACH1, DALRD3, DAP3, DARS2, DBF4, DBNL, DBP, DCAF10, DCAF11, DCAF13, DCAKD, DCBLD1, DCLK2, DCLRE1A, DCLRE1B, DCLRE1C, DCP1B, DCPS, DCTN2, DCTN3, DCUN1D4, DCX, DDRGK1, DDX20, DDX23,
DDX24, DDX4, DDX52, DDX55, DEFB1, DEFB114, DEGS2, DENND11, DENND2C, DENND3, DENND4B, DENR, DEPDC1B, DEPP1, DFFA, DFFB, DGAT1, DGKA, DGKD, DGKE, DGKZ, DGUOK, DHCR7, DHRS1, DHRS4,
DHX29, DHX30, DHX36, DHX40, DHX58, DHX8, DIO2, DIPK1B, DIPK2A, DIPK2B, DIRAS3, DIS3, DIS3L, DIS3L2, DISP2, DISP3, DLEU7, DLG2, DLGAP2, DLGAP5, DLK2, DLL4, DMAC2L, DMAP1, DMRTA2,
DMRTB1, DMXL1, DNA2, DNAAF2, DNAAF8, DNAH12, DNAH9, DNAJA3, DNAJB12, DNAJB14, DNAJC12, DNAJC14, DNAJC16, DNAJC17, DNAJC2, DNAJC27, DNAJC28, DNAJC9, DNAL1, DNHD1, DNM1, DNTTIP1, DOCK11, DOCK2, DOK5,
DOLK, DOLPP1, DOP1B, DPF1, DPF2, DPF3, DPH6, DPM2, DPP10, DPY19L4, DQX1, DRAM1, DRD2, DSCAML1, DSE, DSG1, DSPP, DSTYK, DTL, DTNBP1, DTX3, DUS1L, DUSP13B, DUSP19, DUSP2,
DUSP28, DUSP3, DUSP4, DVL1, DYM, DYNC1I1, DYNC2I1, DYRK1B, DYRK3, DZANK1, DZIP1, DZIP3, E2F3, E2F5, E2F6, EBF2, ECD, ECHDC3, ECHS1, EDA, EDAR, EDEM2, EED, EEF1E1, EEF2K,
EEF2KMT, EFCAB7, EFNA4, EFNA5, EFR3B, EFS, EGFL7, EGFLAM, EGLN2, EID1, EIF1AD, EIF1B, EIF2AK1, EIF2B3, EIF2D, EIF3M, EIF4E2, EIF4ENIF1, ELAC1, ELAPOR2, ELAVL2, ELAVL3, ELMOD2, ELMOD3, ELP1,
EMC10, EMC8, EMC9, EME1, EMID1, EMILIN1, EMILIN2, EMILIN3, EML2, EML3, ENGASE, ENHO, ENO4, ENOSF1, ENOX2, ENPEP, ENTPD8, ENTR1, ENTREP2, ENTREP3, EOGT, EPB41L3, EPHA1, EPHA2, EPHB4,
ERBB2, ERCC6, ERCC8, ERFE, ERICH1, ERICH3, ERN1, ESM1, ESPNL, ESRRG, ESS2, ETNPPL, ETV1, EVI5L, EXD2, EXD3, EXO1, EXO5, EXOC6, EXOG, EXOSC1, EXOSC2, EXOSC3, EXOSC6, EZH1,
F12, F13A1, F1RF63_PIG, F1RI37_PIG, F1RWE6_PIG, F1RXJ3_PIG, F1RXJ8_PIG, F1RYH2_PIG, F1S1H9_PIG, F1S6W1_PIG, F1S7L1_PIG, F1S975_PIG, F1S9H7_PIG, F1SUX2_PIG, F2RL2, F6Q3U4_PIG, FAAH, FAH, FAM110B, FAM117A, FAM117B, FAM131C, FAM133B, FAM149A, FAM149B1,
FAM169A, FAM170B, FAM171A2, FAM177A1, FAM178B, FAM181B, FAM193A, FAM217B, FAM221B, FAM234A, FAM234B, FAM3A, FAM76B, FAM78A, FAM78B, FAM81A, FANCG, FANCI, FANCM, FAR2, FAS, FASTKD2, FASTKD3, FAXDC2, FBLN2,
FBP1, FBXL18, FBXL6, FBXO17, FBXO22, FBXO25, FBXO39, FBXO4, FBXO40, FBXO42, FBXO48, FBXO5, FBXO6, FBXO7, FBXW8, FCAMR, FCMR, FCRLA, FCSK, FDPS, FDXACB1, FEM1C, FERMT1, FES, FGD5,
FGF10, FGF12, FGF23, FGF8, FGFR3, FGG, FGGY, FHDC1, FHIP2B, FHL2, FIBIN, FIGLA, FIGN, FJX1, FKBP1B, FKBP3, FKBP4, FKBP7, FLOT2, FLYWCH1, FMN2, FMO1, FNDC1, FNDC4, FNTB,
FOXA2, FOXA3, FOXB1, FOXD4, FOXE3, FOXF2, FOXI1, FOXI2, FOXJ1, FOXL1, FOXM1, FOXQ1, FOXRED2, FPGS, FRG1, FRMD1, FRMD3, FRMD8, FRMPD2, FSCN1, FST, FTH1, FTSJ1, FUBP3, FUOM,
FUT1, FUT2, FUT9, FXN, FXR2, FXYD3, FXYD5, FYB1, FYB2, FZD10, FZD3, FZD6, G6PC3, GAA, GABPB1, GABPB2, GABRP, GADD45B, GADD45G, GALK1, GALNT11, GALNT5, GALP, GANC, GAR1,
GAREM1, GAREM2, GARIN5A, GARNL3, GAS6, GASK1A, GATA2, GATA5, GATC, GATM, GBE1, GCC1, GCG, GCKR, GDAP1, GDAP1L1, GDF11, GDF9, GDPD2, GDPD5, GEM, GEMIN2, GEMIN5, GEN1, GET1,
GFER, GFI1B, GFRA2, GFRA4, GGA2, GGA3, GGH, GGPS1, GGT1, GGT5, GGT7, GHR, GIMAP6, GIPC2, GIT1, GJA5, GJB1, GLI1, GLI2, GLI4, GLMP, GLRX3, GLT8D2, GLTPD2, GMPR,
GMPS, GNB1L, GNG14, GNL1, GNL3, GNPAT, GNPDA2, GNPNAT1, GNRHR2, GOLGA2, GOLGA5, GON4L, GON7, GORAB, GOT1, GP2, GPAT3, GPATCH1, GPATCH4, GPC3, GPC4, GPD1, GPD1L, GPN1, GPR108,
GPR15, GPR173, GPR176, GPR19, GPR37L1, GPR39, GPR52, GPR55, GPRC5B, GPRC5C, GPRIN1, GPSM3, GPT, GPT2, GPX5, GPX7, GRAMD1A, GRAMD2B, GRAMD4, GRAP2, GRB10, GRHL2, GRIA1, GRIA4, GRIK3,
GRIN2A, GRIN2C, GRIN3A, GRK5, GRK7, GRM7, GRP, GRPR, GSDMD, GSE1, GSPT2, GSS, GSTA1, GSTZ1, GTF2H2C, GTF2H3, GTF3A, GTF3C1, GTPBP10, GTPBP2, GTPBP4, GTSF1, GUCY2D, GUF1, GULP1,
GUSB, GXYLT2, GZMM, H2AC1, HABP4, HACL1, HAND1, HAS2, HAT1, HAUS7, HAVCR1, HAX1, HCRT, HDAC8, HDDC2, HECTD4, HELQ, HEMK1, HENMT1, HES6, HEXIM1, HEY2, HEYL, HGF, HHIPL1,
HIBCH, HID1, HINT3, HIPK3, HIPK4, HIRIP3, HK3, HLF, HLX, HMBS, HMCES, HMGA2, HMGB2, HMGN3, HMGXB3, HMMR, HMOX1, HMX1, HMX2, HMX3, HNF1A, HOMER2, HOXA13, HOXA2, HOXA4,
HOXA5, HOXA7, HOXB2, HOXB4, HOXB5, HOXB6, HOXB8, HOXB9, HOXC13, HOXD13, HOXD3, HOXD4, HOXD8, HPRT1, HPS1, HPS5, HRH1, HS6ST2, HS6ST3, HSD11B1, HSD17B1, HSD17B7, HSD3B1, HSF1, HSF2,
HSF2BP, HSPBAP1, HTRA3, HTT, HYKK, HYPK, I3L7K4_PIG, I3LA07_PIG, I3LLG5_PIG, I3LM43_PIG, I3LN83_PIG, I3LND9_PIG, I3LQ36_PIG, ICMT, ID1, ID4, IDO1, IFFO1, IFFO2, IFI35, IFNAR2, IFRD2, IFT122, IFT43, IFT57,
IGF2BP1, IGFALS, IGFBP2, IGFBP6, IGSF1, IGSF11, IGSF8, IGSF9, IKBKG, IL10RA, IL12A, IL15, IL15RA, IL17RC, IL17RD, IL18BP, IL18R1, IL1A, IL20RA, IL22RA1, IL25, IL33, IL33R, IL34, IL7,
ILF3, ILKAP, IMMP2L, IMP4, INA, INF2, ING1, ING2, INHBA, INKA2, INO80E, INPP1, INPP5D, INPP5K, INS, INSYN2A, INTS1, INTS13, INTS5, INTS7, IQSEC3, IRAG2, IRGQ, ISCA2, ISG20L2,
ISM1, ISM2, ISOC2, ISX, ITFG2, ITGA11, ITGA2B, ITGB1BP2, ITGB5, ITGB6, ITGBL1, ITIH2, ITIH4, ITK, ITPKC, IVL, IZUMO1, IZUMO1R, JADE1, JADE3, JAG2, JAM2, JAML, JPH1, JPH2,
JPH4, JUNB, K7GRN6_PIG, KASH5, KAT2A, KAT8, KATNB1, KBTBD3, KBTBD7, KBTBD8, KCNB1, KCNC3, KCND2, KCND3, KCNE1, KCNE3, KCNE5, KCNG1, KCNG2, KCNG4, KCNH2, KCNJ11, KCNJ16, KCNJ3, KCNK15,
KCNK17, KCNMB3, KCNQ4, KCNU1, KCP, KCTD1, KCTD11, KCTD12, KCTD17, KCTD6, KCTD7, KDM1B, KDM6B, KDM8, KERA, KIAA0408, KIAA0513, KIAA0586, KIAA0754, KIAA1143, KIAA1217, KIAA1614, KIAA2012, KIF14, KIF17,
KIF1C, KIF23, KIF24, KIF27, KIF2C, KIF3B, KIF3C, KIF4A, KIFC1, KIFC3, KIRREL3, KIZ, KLF1, KLF9, KLHDC2, KLHDC4, KLHDC7A, KLHDC7B, KLHDC8A, KLHL1, KLHL14, KLHL20, KLHL29, KLHL32, KLHL35,
KLHL41, KLHL5, KLK1, KMT2B, KMT2D, KMT5A, KNDC1, KPNA5, KPTN, KRIT1, KRT10, KRT15, KRT25, KRT72, KRT75, KRT82, KRTCAP3, KSR1, L1CAM, L3MBTL2, L3MBTL3, LACTB2, LAMC2, LAMC3, LAMP1,
LANCL1, LAPTM5, LARS2, LCAT, LCK, LCN12, LCN6, LCOR, LCP2, LDHD, LDLRAD1, LDLRAD2, LDLRAD3, LDLRAD4, LEF1, LEPROTL1, LETM1, LETM2, LGALS2, LGI3, LGI4, LGR4, LHFPL7, LHX2, LHX6,
LHX9, LIF, LIG4, LIMD2, LIMK1, LIN37, LIN52, LIN7B, LINGO1, LINS1, LIPG, LIPM, LLPH, LMF1, LMF2, LMLN, LMTK1, LMTK2, LNPEP, LNPK, LOC100124654, LOC100152206, LOC100152873, LOC100152878, LOC100153093,
LOC100153094, LOC100153240, LOC100153366, LOC100153719, LOC100153913, LOC100154042, LOC100154323, LOC100154757, LOC100154979, LOC100155138, LOC100155823, LOC100156062, LOC100156119, LOC100156611, LOC100156766, LOC100157391, LOC100157508, LOC100157785, LOC100157987, LOC100158011, LOC100510975, LOC100512174, LOC100512181, LOC100512210, LOC100512926,
LOC100513259, LOC100513362, LOC100513800, LOC100513863, LOC100513868, LOC100514009, LOC100514860, LOC100514986, LOC100515166, LOC100515551, LOC100515784, LOC100516511, LOC100516631, LOC100517524, LOC100517649, LOC100518052, LOC100518301, LOC100518330, LOC100519177, LOC100520042, LOC100520342, LOC100520401, LOC100520491, LOC100521140, LOC100521877,
LOC100522263, LOC100522401, LOC100523079, LOC100523624, LOC100523670, LOC100524388, LOC100524508, LOC100524737, LOC100524873, LOC100525318, LOC100620277, LOC100620339, LOC100621521, LOC100622424, LOC100623999, LOC100624131, LOC100624226, LOC100625810, LOC100627167, LOC100736569, LOC100736743, LOC100737816, LOC100737912, LOC100737988, LOC100738412,
LOC100738739, LOC100739490, LOC100739499, LOC102158088, LOC102161654, LOC102165149, LOC102167001, LOC106510284, LOC110255204, LOC110255217, LOC110258087, LOC110258131, LOC110258323, LOC110258581, LOC110258642, LOC110258722, LOC110259001, LOC110259162, LOC110259265, LOC396787, LOC397380, LOC641352, LONRF1, LOXL2, LOXL4,
LPCAT1, LPCAT2, LPIN1, LRATD1, LRCH2, LRIF1, LRP11, LRP12, LRP2, LRP8, LRRC24, LRRC32, LRRC3C, LRRC43, LRRC45, LRRC73, LRRFIP2, LRRK2, LRRN2, LRRTM3, LRRTM4, LRSAM1, LRTM2, LRWD1, LSAMP,
LSM11, LSM3, LTBP2, LTBR, LTV1, LUC7L, LYAR, LYPD1, LYPLA2, LYSMD4, LZTR1, MAB21L2, MACO1, MACROH2A2, MAFF, MAFK, MAGEB18, MAGEF1, MAGI1, MAGI2, MAGOHB, MAIP1, MAMDC4, MAMLD1, MAN1C1,
MAN2A2, MAN2C1, MANSC4, MAP1LC3A, MAP2K5, MAP2K6, MAP3K12, MAP3K13, MAP3K8, MAP4K1, MAP7D1, MAPK4, MARK1, MARVELD2, MASP1, MAST2, MAST4, MATN1, MBD6, MBOAT7, MC3R, MCAM, MCCD1, MCM3, MCPH1,
MCRS1, MCTP2, MDC1, MDFI, MDFIC, MDGA1, MDGA2, MDK, ME1, ME3, MED10, MED24, MED25, MED27, MED7, MED8, MEDAG, MEGF11, MEGF8, MEIS2, MEIS3, MELK, MEOX1, MEPCE, MESP1,
MESP2, METAP1D, METRNL, METTL1, METTL21A, METTL24, METTL25B, METTL2A, MFAP2, MFN2, MGAT2, MGAT3, MGAT4C, MGME1, MGRN1, MIB2, MICAL1, MICALL1, MICALL2, MICU3, MID1IP1, MID2, MIDEAS, MIGA1, MINDY4,
MIR100, MIR105-2, MIR1271, MIR1285, MIR133B, MIR146B, MIR149, MIR15A, MIR181B-2, MIR184, MIR187, MIR196A-2, MIR212, MIR214, MIR218-1, MIR30D, MIR324, MIR34A, MIR362, MIR504, MIR505, MIR652, MIR9-1, MIR95, MIRLET7A-1,
MITD1, MKRN2, MLH1, MLH3, MLKL, MLST8, MLX, MMAB, MMD, MME, MMGT1, MMP23, MMP24, MMP7, MMP9, MMRN1, MN1, MNDA, MNX1, MOB3C, MOB4, MOCS2, MOGAT2, MOK, MON1A,
MON1B, MORN2, MPHOSPH8, MPI, MPLKIP, MPZ, MR1, MRAS, MRE11, MREG, MRM3, MROH6, MRPL10, MRPL12, MRPL19, MRPL20, MRPL22, MRPL28, MRPL35, MRPL43, MRPL46, MRPL50, MRPS11, MRPS14, MRPS17,
MRPS18A, MRPS18B, MRPS2, MRPS24, MRPS27, MRPS30, MRPS31, MRPS34, MRPS5, MRPS7, MRS2, MRTFA, MS4A12, MSANTD2, MSANTD4, MSH2, MSI1, MSL1, MSMB, MSR1, MSRB1, MSX1, MT1A, MTARC1, MTCP1,
MTERF2, MTFMT, MTFP1, MTFR2, MTHFD1L, MTHFD2, MTHFSD, MTMR14, MTMR4, MTOR, MTRR, MTX1, MUC20, MUSK, MVK, MXD4, MYBBP1A, MYC, MYCL, MYCT1, MYL1, MYLIP, MYO18B, MYO1G, MYPOP,
MYT1L, MZT1, N4BP3, NAA16, NAA38, NAB1, NABP2, NADSYN1, NAGA, NAGLU, NALF2, NANOG, NANOS1, NANS, NAPA, NAPB, NARS2, NCALD, NCAPD3, NCAPH, NCCRP1, NCF1, NCF4, NCKAP5, NCKAP5L,
NCKIPSD, NCOA7, NDC1, NDC80, NDOR1, NDP, NDUFA1, NDUFA10, NDUFA3, NDUFA6, NDUFAF2, NDUFAF3, NDUFAF5, NDUFAF7, NDUFB1, NDUFB11, NDUFB4, NDUFB5, NDUFS5, NDUFS7, NECAP2, NECTIN1, NECTIN2, NEDD4, NEDD8,
NEDD9, NEFL, NEFM, NEGR1, NEIL1, NEIL3, NEK3, NEK6, NEK8, NELFA, NELFB, NEMP2, NENF, NEU1, NEURL1, NEURL1B, NEURL3, NEURL4, NEXN, NFATC2IP, NFIL3, NFKBIE, NFRKB, NGB, NGDN,
NGFR, NHLH2, NHSL2, NHSL3, NIM1K, NIP7, NIPAL4, NIT2, NKAP, NKIRAS2, NKX2-1, NKX2-3, NKX2-4, NKX2-8, NKX3-1, NKX6-1, NLGN1, NLRC3, NLRP7, NME2, NME3, NMI, NMNAT1, NMNAT2, NMT2,
NMUR1, NOAZFP, NOB1, NOL10, NOL6, NOL8, NOLC1, NOP9, NOPCHAP1, NOSTRIN, NOX4, NOX5, NOXO1, NPAS2, NPAS3, NPAT, NPFF, NPHP3, NPLOC4, NPR2, NPRL3, NPSR1, NPTX1, NPTXR, NPW,
NR1H2, NR2C1, NR2C2AP, NR2F1, NR3C1, NR4A1, NR4A2, NR5A1, NR5A2, NRAP, NRG3, NRIP1, NRIP2, NRIP3, NRXN2, NSD1, NSFL1C, NSMCE4A, NSRP1, NSUN3, NSUN4, NT5DC3, NTAQ1, NTF4, NTM,
NTN4, NTN5, NTNG1, NTPCR, NUAK2, NUB1, NUBP2, NUBPL, NUDC, NUDCD3, NUDT13, NUDT17, NUDT19, NUDT6, NUF2, NUP107, NUP188, NUP35, NUP62, NUP93, NUTF2, NXPE3, NXT1, OASL, OCIAD2,
ODAD4, OGFOD3, OGG1, OLFML2B, OLIG1, OMA1, ONECUT2, OPRK1, OR10Z1, OR4K2, OR51C1P, OR51E2, OR6V1, ORAI1, ORAI2, ORC1, ORC5, ORC6, OSBP2, OSBPL10, OSBPL6, OSBPL7, OSCAR, OSGEP, OSGEPL1,
OSGIN2, OSR1, OSR2, OTOGL, OTOS, OTUD6B, OTUD7B, OTULIN, OVOL1, OXNAD1, OXSM, P2RX6, P2RY10, P2RY4, P3H1, P3H3, PACC1, PACS1, PACSIN1, PADI2, PAEP, PAFAH1B3, PAICS, PAK1IP1, PAK3,
PALB2, PALM2AKAP2, PALS2, PANX1, PAQR3, PAQR4, PAQR6, PAQR9, PARD6G, PARS2, PARVG, PATZ1, PBDC1, PBXIP1, PCDH1, PCDH17, PCDH19, PCED1A, PCGF1, PCGF3, PCGF6, PCIF1, PCK2, PCLO, PCNP,
PCSK1, PCSK2, PCSK4, PCSK9, PCYOX1L, PDCD7, PDE10A, PDE12, PDE1B, PDE1C, PDE7B, PDGFA, PDIA2, PDIA5, PDK2, PDK4, PDP2, PDYN, PDZD11, PDZD7, PDZRN3, PDZRN4, PEAR1, PEBP4, PEF1,
PENK, PER1, PEX11A, PEX13, PEX14, PEX6, PFDN2, PFDN4, PFDN6, PFKFB1, PFKFB4, PGAM2, PGAM5, PGAP3, PGLYRP1, PGLYRP2, PGM3, PHC1, PHF1, PHF10, PHF12, PHF14, PHF23, PHF8, PHGDH,
PHKB, PHLPP2, PHTF1, PHYHD1, PHYHIP, PHYKPL, PIANP, PIAS3, PIAS4, PIBF1, PICK1, PIEZO2, PIF1, PIGQ, PIGV, PIGZ, PIH1D1, PIK3CD, PIK3IP1, PIK3R4, PIKFYVE, PILRA, PIP4K2B, PIP4P2, PIR,
PITRM1, PITX2, PITX3, PJA1, PKD1, PKD2L1, PKDCC, PKLR, PKN3, PKNOX2, PKP1, PKP2, PLA2G1B, PLA2G4A, PLAA, PLAAT3, PLAC8, PLAG1, PLAT, PLAU, PLAUR, PLCD1, PLCD3, PLCD4, PLCG1,
PLCG2, PLCH2, PLCL1, PLCL2, PLD2, PLD4, PLEKHA2, PLEKHG3, PLEKHH1, PLEKHH2, PLEKHM2, PLEKHM3, PLEKHO1, PLEKHS1, PLIN3, PLIN4, PLK2, PLK3, PLLP, PLOD1, PLPP6, PLPP7, PLXND1, PM20D1, PMEPA1,
PML, PMM1, PMS1, PMS2, PNCK, PNLIP, PNO1, PNOC, PNPLA4, PNPO, PNPT1, POFUT2, POGLUT1, POGLUT3, POLD2, POLDIP2, POLE, POLE3, POLG, POLI, POLL, POLR1A, POLR1B, POLR1E, POLR1F,
POLR1H, POLR2J, POLR3B, POLR3E, POLR3F, POMT1, POMT2, POP1, POP4, POP7, POU2AF1, POU3F4, POU6F1, POU6F2, PPARA, PPARGC1B, PPAT, PPEF1, PPFIBP2, PPID, PPIL1, PPIP5K1, PPL, PPM1G, PPM1M,
PPME1, PPP1R10, PPP1R13L, PPP1R14C, PPP1R14D, PPP1R16B, PPP1R21, PPP1R26, PPP1R35, PPP1R3B, PPP1R3D, PPP1R3G, PPP1R8, PPP2R3A, PPP2R5B, PPP2R5D, PPP3R1, PPP5C, PPP6R2, PPRC1, PPTC7, PRAP1, PRDM10, PRDM12, PRDM15,
PRDM5, PRDM6, PRDX4, PRELID2, PREX2, PRF1, PRICKLE2, PRICKLE3, PRIM1, PRIM2, PRKAA2, PRKAB1, PRKAG2, PRKAR1B, PRKCG, PRKCQ, PRKD2, PRKDC, PRKG2, PRKN, PRKRA, PRLR, PRMT1, PRMT7, PRMT9,
PRND, PROCR, PROM1, PROX1, PRPF3, PRPS1, PRPSAP1, PRPSAP2, PRR15, PRR19, PRR35, PRRC1, PRRC2B, PRRG2, PRRT2, PRSS12, PRSS16, PRSS22, PRSS23, PRSS55, PRSS56, PRXL2C, PSD, PSD3, PSEN2,
PSMA2, PSMA5, PSMC2, PSMD9, PSMG4, PTCD2, PTCD3, PTCHD1, PTCRA, PTGES3, PTGFR, PTH1R, PTH2, PTK2B, PTN, PTOV1, PTPN18, PTPN22, PTPN23, PTPN7, PTPRJ, PTPRO, PTPRU, PTRH1, PTRH2,
PTTG1, PUS3, PUS7L, PVRIG, PWWP3A, PXDC1, PXDN, PYM1, PYROXD2, QPCTL, QRFP, QRFPR, QRICH2, QRSL1, R3HCC1L, RAB11FIP1, RAB11FIP4, RAB11FIP5, RAB13, RAB26, RAB29, RAB34, RAB36, RAB3B, RAB3IP,
RAB4A, RAB4B, RABAC1, RABGGTA, RABL6, RAC2, RAD17, RAD51, RAD51AP1, RAD51B, RAD52, RAD54B, RADIL, RAF1, RAI2, RALGPS2, RAMAC, RANBP6, RANGRF, RAP1GAP, RAP1GDS1, RAPGEF4, RAPGEF5, RAPGEFL1, RARA,
RARG, RARS2, RASA3, RASGEF1A, RASGEF1B, RASL11B, RASL12, RASSF1, RASSF10, RBBP9, RBFOX2, RBM12B, RBM15B, RBM19, RBM22, RBM24, RBM27, RBM38, RBM41, RBM42, RBM45, RBM4B, RBP1, RCAN2, RCBTB2,
RCC1L, RCHY1, RCL1, RDH14, RDH5, REC8, RECQL, RECQL5, REEP1, REEP6, REL, REM1, RENBP, REV1, REXO1, RFC1, RFC5, RFFL, RFLNB, RFX5, RFXANK, RGP1, RGR, RGS18, RGS22,
RGS7, RHBDD3, RHBDF1, RHBDF2, RHOBTB1, RHOBTB3, RHOF, RILPL2, RIMBP2, RIMKLA, RIMKLB, RIMS1, RIMS2, RINL, RINT1, RIPK1, RIPK4, RIPOR1, RIPOR2, RITA1, RMC1, RMDN3, RMI1, RNASEK, RNF114,
RNF121, RNF123, RNF135, RNF138, RNF141, RNF144B, RNF151, RNF157, RNF167, RNF182, RNF20, RNF214, RNF26, RNF40, RNF44, ROBO2, ROBO4, ROR2, RP1L1, RPA1, RPAP1, RPAP3, RPL10L, RPL17-C18orf32, RPL22,
RPL22L1, RPL26L1, RPL27, RPL27A, RPL3, RPL35, RPL38, RPP25L, RPRD1A, RPRML, RPS11, RPS19, RPS23, RPS27A, RPS27L, RPS6KA5, RPTOR, RPUSD1, RPUSD3, RRH, RRM2, RRM2B, RRN3, RRP1B, RRP9,
RRS1, RSAD2, RSRC1, RTCA, RTF2, RTN4RL1, RTRAF, RUFY3, RUFY4, RUMY1, RUNX1, RUNX2, RUSC1, RUSC2, RUVBL2, RWDD1, RWDD2A, RWDD3, RXRG, RXYLT1, S100A14, S100A16, S100A2, SACK1B, SACK1D,
SACK1F, SAE1, SAG, SALL1, SALL2, SAMD5, SAMSN1, SAMTOR, SARNP, SART3, SASH3, SASS6, SATB1, SAV1, SBF1, SBSN, SCAF1, SCAMP5, SCAND1, SCARF2, SCCPDH, SCG2, SCIMP, SCML2, SCML4,
SCN3A, SCN4A, SCN5A, SCN8A, SCNM1, SCNN1D, SCO2, SCRT1, SCUBE3, SCYL3, SDAD1, SDC1, SDCBP2, SDCCAG8, SDF2L1, SDHD, SDSL, SEC13, SEC16B, SEC31B, SEC61A2, SEC61G, SELENOM, SELENOO, SELENOS,
SELL, SELP, SEMA3A, SEMA3F, SEMA3G, SEMA4A, SEMA4F, SEMA7A, SENP2, SEPHS1, SEPTIN1, SERAC1, SERINC2, SERPINA1, SERPINA3-2, SERPINB2, SERPINB5, SERPINB8, SERTAD1, SERTAD4, SETD1B, SETD9, SETDB1, SEZ6L, SF3B6,
SFI1, SFRP5, SFSWAP, SFT2D2, SFT2D3, SFTA2, SFXN2, SFXN3, SFXN4, SGCG, SGF29, SGK2, SGK3, SGO1, SGSM1, SGSM2, SGTB, SH2B1, SH2D3C, SH2D6, SH2D7, SH3BP5L, SH3GL2, SH3GLB2, SH3TC2,
SHARPIN, SHCBP1, SHE, SHISAL1, SHOX2, SHPRH, SHROOM3, SIGLEC5, SIK1, SIM1, SIPA1L2, SIRAL2, SIRT1, SIRT5, SIRT7, SIX2, SKA1, SKAP2, SKOR2, SLA-DMB, SLAIN1, SLAMF6, SLAMF7, SLC10A2, SLC11A1,
SLC12A7, SLC12A9, SLC13A4, SLC16A12, SLC16A13, SLC16A14, SLC16A6, SLC16A7, SLC18B1, SLC1A1, SLC1A3, SLC22A15, SLC24A2, SLC24A3, SLC25A13, SLC25A20, SLC25A21, SLC25A25, SLC25A28, SLC25A32, SLC25A34, SLC25A37, SLC25A40, SLC25A47, SLC25A53,
SLC26A1, SLC26A2, SLC26A5, SLC26A6, SLC27A3, SLC28A1, SLC28A2, SLC29A4, SLC2A11, SLC2A6, SLC30A2, SLC30A3, SLC30A8, SLC32A1, SLC35E2, SLC35F3, SLC35F6, SLC35H1, SLC36A1, SLC36A4, SLC38A10, SLC38A11, SLC39A4, SLC39A8, SLC41A1,
SLC43A2, SLC45A1, SLC45A2, SLC46A2, SLC47A2, SLC49A3, SLC4A1AP, SLC4A3, SLC52A2, SLC52A3, SLC5A2, SLC5A4, SLC5A6, SLC60A2, SLC66A1, SLC66A2, SLC66A3, SLC68A1, SLC6A6, SLC75A1, SLC7A10, SLC7A2, SLC8A2, SLC8A3, SLCO1A2,
SLCO5A1, SLFNL1, SLITRK2, SLITRK5, SLITRK6, SLU7, SLX4, SMAD3, SMAD6, SMAD7, SMARCA4, SMARCC2, SMARCD2, SMARCD3, SMARCE1, SMCP, SMG5, SMG6, SMIM19, SMN1, SMOC1, SMPD1, SMPD2, SMS, SMUG1,
SMURF1, SMYD1, SMYD5, SNAP91, SNCA, SNED1, SNRNP35, SNRNP48, SNRPA1, SNRPC, SNRPD2, SNRPE, SNTA1, SNUPN, SNX10, SNX11, SNX16, SNX18, SNX20, SNX25, SNX31, SNX33, SOAT1, SOBP, SOCS7,
SOD3, SOHLH1, SORBS3, SORCS2, SORCS3, SORD, SOST, SOWAHB, SOX11, SOX21, SP4, SP6, SP7, SP9, SPACA4, SPART, SPATA13, SPATA17, SPATA20, SPATA3, SPC25, SPCS1, SPDL1, SPHKAP, SPICE1,
SPMI, SPNS1, SPNS3, SPOCK1, SPRED3, SPRTN, SPRY4, SPRYD4, SPSB3, SPSB4, SPTB, SPTLC3, SRCIN1, SRM, SRP68, SRPK2, SRRD, SRSF12, ssc-miR-139-5p, ssc-miR-143-3p, ssc-miR-155-3p, ssc-miR-19b, ssc-miR-2366, ssc-miR-28-5p, ssc-miR-296-5p,
ssc-miR-365-3p, ssc-miR-92a, SSR4, SSRP1, SSTR1, SSU72, SSX2IP, ST3GAL1, ST6GALNAC1, ST6GALNAC5, ST8SIA2, STAB1, STAG3, STAMBPL1, STARD10, STARD13, STARD4, STARD5, STC2, STEAP1, STEAP4, STIP1, STK10, STK16, STK25,
STK32C, STK40, STOML2, STRA8, STRADA, STRIP1, STRIP2, STRN4, STS-2, STUB1, STX11, STX12, STX1A, STX3, STX4, STX6, SUGCT, SUGT1, SULT4A1, SUMF1, SUMF2, SUN1, SUOX, SUPT6H, SUSD3,
SUSD4, SUV39H1, SV2A, SVOP, SWT1, SYMPK, SYNC, SYNDIG1, SYNDIG1L, SYNGR3, SYNJ2, SYNPO2L, SYNRG, SYT11, SYT13, SYT9, SYTL5, TAB1, TACC3, TACO1, TACR2, TACSTD2, TAF10, TAF11, TAF12
